microRNA set: 22955976
Species: Mus musculus
Database: miEAA, miRBase Pubmed precursor

microRNAs (209):
mmu-mir-3547, mmu-mir-6769b, mmu-mir-6896, mmu-mir-6897, mmu-mir-6898, mmu-mir-6899, mmu-mir-6900, mmu-mir-6901, mmu-mir-6902, mmu-mir-6903, mmu-mir-6904, mmu-mir-6905, mmu-mir-6906, mmu-mir-6907, mmu-mir-6908, mmu-mir-6909, mmu-mir-6910, mmu-mir-6911, mmu-mir-6912, mmu-mir-6913, mmu-mir-6914, mmu-mir-6915, mmu-mir-6916, mmu-mir-6917, mmu-mir-6918,
mmu-mir-6919, mmu-mir-6920, mmu-mir-6921, mmu-mir-6922, mmu-mir-6923, mmu-mir-6924, mmu-mir-6925, mmu-mir-6926, mmu-mir-6927, mmu-mir-6928, mmu-mir-6929, mmu-mir-6930, mmu-mir-6931, mmu-mir-6932, mmu-mir-6933, mmu-mir-6934, mmu-mir-6935, mmu-mir-6936, mmu-mir-6937, mmu-mir-6938, mmu-mir-6939, mmu-mir-6940, mmu-mir-6941, mmu-mir-6942, mmu-mir-6943,
mmu-mir-6944, mmu-mir-6945, mmu-mir-6946, mmu-mir-6947, mmu-mir-6948, mmu-mir-6949, mmu-mir-6950, mmu-mir-6951, mmu-mir-6952, mmu-mir-6953, mmu-mir-6954, mmu-mir-6955, mmu-mir-6956, mmu-mir-6957, mmu-mir-6958, mmu-mir-6959, mmu-mir-6960, mmu-mir-6961, mmu-mir-6962, mmu-mir-6963, mmu-mir-6964, mmu-mir-6965, mmu-mir-6966, mmu-mir-6967-1, mmu-mir-6967-2,
mmu-mir-6968, mmu-mir-6969, mmu-mir-6970, mmu-mir-6971, mmu-mir-6972, mmu-mir-6973a, mmu-mir-6973b, mmu-mir-6974, mmu-mir-6975, mmu-mir-6976, mmu-mir-6977, mmu-mir-6978, mmu-mir-6979, mmu-mir-6980, mmu-mir-6981, mmu-mir-6982, mmu-mir-6983, mmu-mir-6984, mmu-mir-6985, mmu-mir-6986, mmu-mir-6987, mmu-mir-6988, mmu-mir-6989, mmu-mir-6990, mmu-mir-6991,
mmu-mir-6992, mmu-mir-6993, mmu-mir-6994, mmu-mir-6995, mmu-mir-6996, mmu-mir-6997, mmu-mir-6998, mmu-mir-6999, mmu-mir-7000, mmu-mir-7001, mmu-mir-7002, mmu-mir-7003, mmu-mir-7004, mmu-mir-7005, mmu-mir-7006, mmu-mir-7007, mmu-mir-7008, mmu-mir-7009, mmu-mir-7010, mmu-mir-7011, mmu-mir-7012, mmu-mir-7013, mmu-mir-7014, mmu-mir-7015, mmu-mir-7016,
mmu-mir-7017, mmu-mir-7018, mmu-mir-7019, mmu-mir-7020, mmu-mir-7021, mmu-mir-7022, mmu-mir-7023, mmu-mir-7024, mmu-mir-7025, mmu-mir-7026, mmu-mir-7027, mmu-mir-7028, mmu-mir-7029, mmu-mir-7030, mmu-mir-7031, mmu-mir-7032, mmu-mir-7033, mmu-mir-7034, mmu-mir-7035, mmu-mir-7036a, mmu-mir-7037, mmu-mir-7038, mmu-mir-7039, mmu-mir-7040, mmu-mir-7041,
mmu-mir-7042, mmu-mir-7043, mmu-mir-7044, mmu-mir-7045, mmu-mir-7046, mmu-mir-7047, mmu-mir-7048, mmu-mir-7049, mmu-mir-7050, mmu-mir-7051, mmu-mir-7052, mmu-mir-7053, mmu-mir-7054, mmu-mir-7055, mmu-mir-7056, mmu-mir-7057, mmu-mir-7058, mmu-mir-7059, mmu-mir-7060, mmu-mir-7061, mmu-mir-7062, mmu-mir-7063, mmu-mir-7064, mmu-mir-7065, mmu-mir-7066,
mmu-mir-7067, mmu-mir-7068, mmu-mir-7069, mmu-mir-7070, mmu-mir-7071, mmu-mir-7072, mmu-mir-7073, mmu-mir-7074, mmu-mir-7075, mmu-mir-7076, mmu-mir-7077, mmu-mir-7078, mmu-mir-7079, mmu-mir-7080, mmu-mir-7081, mmu-mir-7082, mmu-mir-7083, mmu-mir-7084, mmu-mir-7085, mmu-mir-7086, mmu-mir-7087, mmu-mir-7088, mmu-mir-7089, mmu-mir-7090, mmu-mir-7091,
mmu-mir-7092, mmu-mir-7093, mmu-mir-7094-1, mmu-mir-7094-2, mmu-mir-7115, mmu-mir-7116, mmu-mir-7117, mmu-mir-7118, mmu-mir-7119
